Structure: AVKL
Species: Caenorhabditis elegans
Database: Alliance of Genome Resources curated wild-type expression
Description: Ring and ventral cord interneuron.
Identifier: WBbt:0003845
Parent terms: is a head neuron; is a AVK; is a embryonic cell; part of ventral ganglion (post)

Genes expressed here (52):
- coel-1 (Tubulin-specific chaperone cofactor E-like protein): (Nematoda Life Stage, in situ reporter) PMID:24098140
- unc-9 (Innexin;Innexin unc-9): (Nematoda Life Stage, in situ reporter) PMID:19621339
- vab-2 (Ephrin RBD domain-containing protein): (Nematoda Life Stage, in situ reporter) PMID:23979582
- ncs-1 (Neuronal calcium sensor 1): (Nematoda Life Stage, in situ reporter) PMID:28143932; (Nematoda Life Stage, in situ reporter) PMID:11343658
- inx-2 (Innexin-2): (Nematoda Life Stage, in situ reporter) PMID:19621339
- ceh-48 (One cut domain family member): (L4 larva Ce, in situ reporter) PMID:32814896
- ceh-44 (Homeobox protein cut-like ceh-44): (L4 larva Ce, expression assay) PMID:32814896
- glr-5 (GLutamate Receptor family (AMPA)): (Nematoda Life Stage, in situ reporter) PMID:11222641
- ntc-1 (Nematocin): (Nematoda Life Stage, in situ reporter) PMID:23112335; (Nematoda Life Stage, in situ reporter) PMID:23112336
- inx-18 (Innexin): (Nematoda Life Stage, in situ reporter) PMID:19621339
- glr-4 (GLutamate Receptor family (AMPA)): (Nematoda Life Stage, in situ reporter) PMID:33378642
- ceh-18 (Homeobox protein ceh-18;POU domain protein): (L4 larva Ce, in situ reporter) PMID:32814896
- tax-6 (Serine/threonine-protein phosphatase 2B catalytic subunit): (Nematoda Life Stage, in situ reporter) PMID:11879652
- efn-2 (Ephrin RBD domain-containing protein): (Nematoda Life Stage, in situ reporter) PMID:23979582
- unc-7 (Innexin;Innexin unc-7): (Nematoda Life Stage, in situ reporter) PMID:19621339
- let-60 (Ras protein let-60): (Nematoda Life Stage, in situ reporter) PMID:9533963
- ceh-41 (Homeobox domain-containing protein): (L4 larva Ce, in situ reporter) PMID:32814896
- frpr-3 (G-protein coupled receptors family 1 profile domain-containing protein): (Nematoda Life Stage, in situ reporter) PMID:30146306
- gcy-29 (Receptor-type guanylate cyclase gcy-29): (Nematoda Life Stage, in situ reporter) PMID:16547101
- dbl-1 (Protein dbl-1): (Nematoda Life Stage, in situ reporter) PMID:9847238
- dkf-2 (Serine/threonine-protein kinase dkf-2): (Nematoda Life Stage, in situ reporter) PMID:19671928
- nlp-49 (Neuropeptide-Like Protein): (Nematoda Life Stage, in situ reporter) PMID:30201834
- ceh-30 (Homeobox protein ceh-30): (L4 larva Ce, in situ reporter) PMID:32814896
- npr-10 (G-protein coupled receptors family 1 profile domain-containing protein): (Nematoda Life Stage, in situ reporter) PMID:34465863
- ins-27 (INSulin related): (Nematoda Life Stage, in situ reporter) PMID:33984269
- coq-8 (Atypical kinase coq-8, mitochondrial): (Nematoda Life Stage, in situ reporter) PMID:16412698
- nmur-1 (G-protein coupled receptors family 1 profile domain-containing protein): (Nematoda Life Stage, in situ reporter) PMID:32350283
- lin-41 (Protein lin-41): (Nematoda Life Stage, expression assay) PMID:35622497
- inx-7 (Innexin;Innexin-7): (Nematoda Life Stage, in situ reporter) PMID:19621339
- inx-9 (Innexin): (Nematoda Life Stage, in situ reporter) PMID:19621339
- ceh-58 (Homeobox domain-containing protein): (L4 larva Ce, expression assay) PMID:32814896
- hlh-15 (Helix-loop-helix protein 15): (Nematoda Life Stage, in situ reporter) PMID:37810458
- fax-1 (Nuclear hormone receptor family member fax-1): (Nematoda Life Stage, immunohistochemistry) PMID:16183052; (Nematoda Life Stage, in situ reporter) PMID:10648229
- zag-1 (Zinc finger E-box-binding homeobox protein zag-1): (L4 larva Ce, in situ reporter) PMID:32814896; (Nematoda Life Stage, in situ reporter) PMID:30291162
- ceh-39 (Homeobox protein ceh-39): (L4 larva Ce, in situ reporter) PMID:32814896
- inx-19 (Innexin-19): (Nematoda Life Stage, in situ reporter) PMID:19621339
- ceh-82 (Homeobox domain-containing protein): (L4 larva Ce, in situ reporter) PMID:32814896
- inx-8 (Innexin-8): (Nematoda Life Stage, in situ reporter) PMID:19621339
- ceh-74 (Homeobox domain-containing protein): (L4 larva Ce, in situ reporter) PMID:32814896
- ceh-21 (Homeobox protein ceh-21): (L4 larva Ce, in situ reporter) PMID:32814896
- ceh-38 (Homeobox protein ceh-38;One cut domain family member): (L4 larva Ce, in situ reporter) PMID:32814896
- ceh-89 (Homeodomain-only protein): (L4 larva Ce, expression assay) PMID:32814896
- flp-1 (SQPNFLRF-amide): (Nematoda Life Stage, in situ reporter) PMID:15236235; (Nematoda Life Stage, in situ reporter) PMID:33378642; 2 more
- pdf-1 (Pigment dispersing factor homolog pdf-1): (Nematoda Life Stage, in situ reporter) PMID:33378642
- cam-1 (Tyrosine-protein kinase receptor cam-1): (Nematoda Life Stage, in situ reporter) PMID:10556063
- sox-2 (HMG box domain-containing protein;Transcription factor sox-2): (Nematoda Life Stage, RNA in situ) PMID:26153233; (Nematoda Life Stage, in situ reporter) PMID:26341465
- ceh-100 (Homeobox domain-containing protein): (L4 larva Ce, expression assay) PMID:32814896
- inx-12 (Innexin-12): (Nematoda Life Stage, in situ reporter) PMID:19621339
- inx-6 (Innexin-6): (Nematoda Life Stage, in situ reporter) PMID:19621339
- ceh-88 (Homeobox domain-containing protein): (L4 larva Ce, in situ reporter) PMID:32814896
- unc-47 (Vesicular GABA transporter): (Nematoda Life Stage, in situ reporter) PMID:27740909
- unc-42 (Homeobox protein unc-42): (Nematoda Life Stage, expression assay) PMID:34165428; (L4 larva Ce, expression assay) PMID:32814896; 1 more
